Organism: Homo sapiens
Source: miEAA, miRTarBase mature

microRNAs (1):
hsa-miR-335-5p

microRNA set: LINC00305
